Disease: XEROSIS AND GROWTH FAILURE WITH IMMUNE AND PULMONARY DYSFUNCTION SYNDROME
Species: Rattus norvegicus
Database: Rat Genome Database disease ontology annotations
Description: This disease is characterized by premature birth, intrauterine and postnatal growth retardation, and collodion membrane or collodion-like skin at birth with dry skin thereafter. Patients also exhibit bronchopulmonary disease and thrombocytopenia and neutropenia. Affected individuals die within the first year of life.
Identifier: DOID:9009076
Synonyms: XGIP; XGIP SYNDROME
Parent terms: is a lower respiratory tract disease; is a neutropenia; is a thrombocytopenia; is a skin disease; is a Growth Disorders
Evidence codes: ISO sequence orthology

Genes annotated directly (1):
- Dbr1 (debranching RNA lariats 1): ISO from OMIM; ISO from ClinVar PMID:25741868
